microRNA set: positive regulation of hydrogen peroxide-mediated programmed cell death (GO:1901300)
Species: Homo sapiens
Database: miEAA, GO Annotations mature

microRNAs (1):
hsa-miR-17-5p
